Gene list: Cataract microcornea syndrome
Species: Homo sapiens
Database: Enrichr library Rare Diseases GeneRIF ARCHS4 Predictions
Set type: genes associated with a disease
Resource: https://www.ncbi.nlm.nih.gov/gene/about-generif

Genes (200):
CLDN18, F7, ALB, C3, FMO3, SLC5A9, AC254847.1, SLC22A7, AMBP, PRRC2B, RP11-91P24.3, DOCK4, HGD, AGAP3, FCGRT, CLEC18C, AP1B1, GRAMD4, CRTAC1, TM4SF5, SFTPC, C4BPA, SCNN1B, CTSH, CPB2,
TTYH3, HGFAC, HSD17B6, ARHGEF10L, DAB2IP, IGLV2-34, C1QA, TAT, SLC22A1, LGMN, APOC1, FCN3, ADH1A, CLSTN3, MAT1A, RASGEF1C, PLA2G12B, ZNF740, SLC38A3, ASGR2, UGT2B7, TMEM63B, TNS1, NAPSA, SERPINA4,
UGT2B10, BCAP31P1, AGXT, POR, OTC, SLC22A31, TXNDC11, C1orf115, ENPP7, SELENOP, SERPINC1, AGER, AC208162.1, CHMP4B, HPR, LAMP5, SERPINF2, APOB, GLYCTK, CYP2D6, RASSF4, RGL1, ADGRF5, KNG1, DPYS,
TXNDC5, PAH, VTN, ANG, APOC4, ABCG8, MAOB, CYP2E1, SERPINA7, APOH, ITGB7, SEMA4A, PROC, SERPINA1, VSIG4, ITIH3, APOC2, AQP1, C4A, TMIGD3, CSF1R, CD163, RNASE1, F12, ROS1,
ITIH1, ADORA3, F11, SPTBN1, STAB1, SPTAN1, ADH1B, SEMA4G, SLC2A2, CYP4F2, SEC16B, EPHX1, CYP27A1, ALDH2, ALDOB, APOC4-APOC2, HMOX1, SLCO2B1, RALGDS, HPN, INHBC, TMEM37, TF, ASGR1, SLC10A1,
F2, PON1, SLC12A7, HNMT, C1QB, SFTPA2, IGFBP1, SFTPB, AADAC, ORM2, CTSZ, NR1H4, A2M, MBL2, MST1, PRODH2, AP2A2, ARHGAP31, ITIH2, PLD3, CREB3L3, NUCB1, SERPIND1, SFTPD, CACNA2D2,
GJB1, APOA5, SCARB2, TNS3, FOLR2, FETUB, IGLV2-14, SDS, DQX1, TREM2, CFHR5, BAAT, GAA, RHOBTB2, TMEM176A, SERPING1, AGT, CTSD, C4B_2, PCK2, CH507-152C13.3, G6PC1, CYP7A1, IGLL5, LAMP3,
UGT1A4, ALDH4A1, SLC28A1, SAA4, FTCD, KHK, TMT1A, RP4-608O15.3, SIGLEC1, SFTPA1, CYP8B1, C1QC, SERPINA11, C2, AHSG, ABHD12, NR1I2, ABCB4, EPAS1, PBXIP1, AC225828.1, ATRN, SLC34A2, HPD, HYAL1
